Organism: Homo sapiens
Source: Enrichr library Rare Diseases AutoRIF Gene Lists
Set type: genes associated with a disease
Resource: https://amp.pharm.mssm.edu/geneshot/

Genes (134):
ACD ACTC1 ACVRL1 ADAR ADM ADO ADRA2A ADRB1 ADRB2 AFP AGA AIDA ALK ANG ANGPT2 APC APCS ARC ARG1 ASL ASS1 ATM AVP BAD BHMT
BIRC5 BMPR2 C2 C3 CAST CCL2 CCN2 CCS CD34 CFD CGA COIL CPS1 CRAT DAO DAP ERAS EVL FGF2 FGFR2 FRK GAA GAL GAN GCH1
GJB6 GLUD1 GLUL GPC3 HAMP HGF HGFAC HIF1A HP HRC IDE IGF1R IL6 ITPA KDR KLF2 KY LOX LPA MAL MARCO MAT2A MIP MMP1 MMP13
MMP9 MPI MSN MTHFR MTOR MVD MYBPC3 MYH7 NAGS NF1 NMS NODAL NOS3 NSF OTC PAH PALLD PCNA PDF PDGFRB PIP PKD1 PKHD1 POLE POMC
POR PRKN PTEN PTGS2 PTPN11 PTS PVR RAN RHEB RHO SACS SELL SOX18 SRC SRF SRI SRL STAR STRADA STS TAT TF TGFB1 TLR4 TNF
TNNT2 TPM1 TPM3 TPR TTPA VCAM1 VIP VWF WEE1

Set: Congenital cardiovascular shunt
